Organism: Macaca mulatta
Source: Gene Ontology annotations
Aspect: biological process
Evidence codes: IBA biological aspect of ancestor

Genes annotated directly (1):
- PSAP (prosaposin): involved in, IBA

Further genes annotated to more specific terms (1):
SOX9

GO term: prostate gland growth
The increase in size or mass of the prostate gland where the increase in size or mass has the specific outcome of the progression of the gland, from its formation to its mature state.
Identifier: GO:0060736
Parent terms: is a developmental process involved in reproduction; is a organ growth; part of prostate gland development
Child terms with annotated genes: prostate gland morphogenetic growth (1)
